Relations of Homo sapiens PDLIM3 in curated interaction databases, through Pathway Commons

PDLIM3 interacts with ABCA1 (HPRD) [PMID 16192291]; ACTN2 (IntAct/BioGRID) [PMID 23414517, 25416956, 25910212, 31515488]; AGR2 (BioGRID) [PMID 30575818]; ALK (BioGRID) [PMID 16105984]; BAG3 (BioGRID) [PMID 23824909]; BICD1 (BioGRID) [PMID 28718761]; BICD2 (BioGRID) [PMID 28718761]; CFTR (IntAct) [PMID 36012204]; CUL3 (BioGRID) [PMID 35563538]; DCTN1 (BioGRID) [PMID 34079125]; FHL1 (IntAct/BioGRID) [PMID 23414517]; LMNA (BioGRID) [PMID 22412018]; MYOT (IntAct/BioGRID) [PMID 23414517]; MYOZ2 (IntAct/BioGRID) [PMID 23414517]; MYOZ3 (IntAct/BioGRID) [PMID 23414517]; MYPN (IntAct/BioGRID) [PMID 23414517]; NAA40 (BioGRID) [PMID 33916271]; PALLD (IntAct/BioGRID) [PMID 23414517]; PCNA (IntAct) [PMID 26030842]; PRPH (BioGRID) [PMID 34079125]; RANBP2 (IntAct/BioGRID) [PMID 23414517]; RHOU (BioGRID) [PMID 26598620]; RYR1 (IntAct/BioGRID) [PMID 23414517]; SQSTM1 (BioGRID) [PMID 34079125]; VIM (BioGRID) [PMID 34079125].